Organism: Xenopus laevis
Source: Gene Ontology annotations
Aspect: molecular function
Evidence codes: IEA electronic annotation

Genes annotated directly (2):
- cdk5rap1.L (CDK5 regulatory subunit associated protein 1 L homeolog): enables, IEA
- cdkal1.S (CDK5 regulatory subunit associated protein 1-like 1 S homeolog): enables, IEA

GO term: methylthiotransferase activity
Catalysis of the addition of a methylthioether group (-SCH3) to a nucleic acid or protein acceptor.
Identifier: GO:0035596
Synonyms: MTTase
Parent terms: is a alkylthioltransferase activity
Child terms with annotated genes: tRNA-2-methylthio-N(6)-dimethylallyladenosine(37) synthase activity (1); tRNA (N(6)-L-threonylcarbamoyladenosine(37)-C(2))-methylthiotransferase activity (1)
